Disease: isolated elevated serum creatine phosphokinase levels
Species: Xenopus laevis
Database: Alliance of Genome Resources disease annotations
Description: An inherited metabolic disorder characterized by elevated serum creatine kinase levels in the absence of muscle weakness or other symptoms that has material basis in in some cases in heterozygous mutation in the CAV3 gene on chromosome 3p25.3.
Identifier: DOID:0111338
Synonyms: CPK, ELEVATED SERUM; Creatine Phosphokinase, Elevated Serum; idiopathic hyperCKemia; isolated hyperCKemia
Parent terms: is a autosomal dominant disease; is a inherited metabolic disorder
Evidence codes: IEA electronic annotation

Associated genes (5):
- ano5.L (anoctamin 5 L homeolog): implicated via orthology, IEA based on ANO5 (Hsa)
- ano5.S (anoctamin 5 S homeolog): implicated via orthology, IEA based on ANO5 (Hsa)
- cav3.2.L (caveolin 3, gene 2 L homeolog): implicated via orthology, IEA based on CAV3 (Hsa)
- cav3.2.S (caveolin 3, gene 2 S homeolog): implicated via orthology, IEA based on CAV3 (Hsa)
- cav3.L (caveolin 3, gene 1 L homeolog): implicated via orthology, IEA based on CAV3 (Hsa)
